Organism: Danio rerio
Source: Alliance of Genome Resources disease annotations
Evidence codes: IEA electronic annotation; TAS traceable author statement

Associated genes (2):
- lars1b (leucyl-tRNA synthetase 1b): implicated, TAS (oi12) PMID:38807157; TAS (cq68) PMID:30262142 | implicated via orthology, IEA based on LARS1 (Hsa)
- lars1a (leucyl-tRNA synthetase 1a): implicated via orthology, IEA based on LARS1 (Hsa)

Disease: infantile liver failure syndrome 1
An infantile liver failure syndrome that has material basis in homozygous mutation in the LARS gene (LARS1) on chromosome 5q32.
Identifier: DOID:0080717
Synonyms: acute infantile liver failure-multisystemic involvement syndrome; ILFS1; LARS1-RELATED CONDITION
Parent terms: is a autosomal recessive disease; is a infantile liver failure syndrome
